Organism: Homo sapiens
Source: ChEA3 tissue library, ovary
Content: genes co-expressed with the factor in samples of this tissue

Co-expressed genes (300):
DIRC1, SLC22A16, OR6S1, GARIN3, WBP11P1, ITIH6, NOL8P1, TARDBPP1, IQCB2P, PSMC1P13, MTHFD2P4, CARS1P1, HMGB3P12, OR1P1, VHLL, OR6F1, RP11-1060J15.5, CTD-2522B17.8, TPT1P4, RP11-209A2.1, REXO1L4P, RPL21P18, RP5-1065J22.4, RP11-41L14.1, RPL21P40,
RPL21P123, RP11-113K21.3, FGFR3P1, OR1X5P, RP11-423F24.3, KLK3, RP11-433P17.1, FREM3, BTF3L4P1, CIMIP7, HNRNPA1P22, OR2BH1P, RP11-950K24.2, KRT18P33, METTL8P1, CH17-8C20.5, RPS15AP11, AC006028.11, RP11-651J20.1, IDI2, RPL23AP2, RP11-90P5.1, VN1R83P, AC068657.2, RP11-71H17.1,
RPL7L1P9, CICP22, MTCO2P23, AC073135.4, OR7E161P, MTND1P14, EBAG9, B3GALNT1P1, DUXAP7, GRM1, PSMD12P1, YWHAEP5, HNRNPA1P3, KDM1B, RP11-713H12.2, RP11-524L6.4, CEP295NL, YBX1P8, RP11-329J18.4, RP11-458I7.1, CTD-2008P7.6, SPATA31F1, LHFPL1, RP11-444J21.2, USP32P3,
TMEM179, SLC22A11, CCDC27, CLPS, CUL1P1, RPS7P8, PRELID3BP6, SALL4P7, ZNF322P1, GRIK2, SLC6A6P1, FCRLB, RP11-3D23.1, RP11-486A14.1, ASIC3, RP11-402P6.15, AC069542.1, RP5-966M1.4, MAGEE1, CATSPER2, ADAM20P2, MTND4P23, RP11-680E19.1, DNAJB7, LILRP1,
BIN2P1, SPIC, PRR13P3, AC005077.8, RPL23AP66, RP11-466G12.3, RP11-244E17.1, RP11-434H6.2, RP11-574M7.1, SNX18P1Y, ST13P4, RP11-451G4.2, LRRC37B, TMEM200C, RP11-33O4.2, OACYLP, GABRR1, GAPDHP2, RP11-460N20.7, MEI4, FANCC, USP6, SNX18P2, MAGEA5P, BOD1L2,
AC019097.7, KRT18P41, RP11-277B15.1, FTH1P3, SFTPB, CICP4, DIS3L, ZNF57, PELI3, SLC16A12, HAP1, FKBP1B, NANOGP5, CTD-2060C23.1, IQCH, CAP1P2, LEFTY2, MPHOSPH10, OR4H6P, RP11-294O2.1, OR2F1, RAG2, IGHV1OR15-2, BMP2KL, CLK3,
NCKAP5, CYP4F12, CTD-3222D19.2, RP13-198D9.4, ZNF584, FAM221B, CTBP2P7, SLC2A3P1, RP3-347M6.1, KLHL11, SLC38A7, DZANK1, HMGB1P23, ST13P13, POU5F1P3, NEMF, RP11-73M18.11, SYNE4, DHRS12, VWA3A, HNF1B, RELA, SRGAP2D, RP11-136I13.1, TASP1,
RNASEL, DCSTAMP, PRELID1P3, KB-1562D12.3, RWDD4P1, AC092651.1, ZNF619, LMOD1, RP11-813P10.2, SSX6P, MTHFD1L, RP11-832N8.1, RP11-436M15.1, MTND4P6, ZCCHC18, TESPA1, RP11-241I20.1, CCNHP1, PDCL3P5, IL27RA, BRICD5, EEF1A1P30, CROT, KLHDC4, DELEC1,
CARD6, CAND2, C8orf44-SGK3, DNAJC5B, RPL29P14, DNAAF11, KRT24, AC008686.1, CD244, ARIH2P1, RP11-54C4.2, RHOXF2, RP11-597A11.4, ZNF134, NPM1P29, NUP88, ANTXRLP1, RP11-606M12.1, GBP3, RPL7AP33, RP13-824C8.2, RP11-1223D19.2, IGSF22, RP11-420K10.1, ANKHD1-EIF4EBP3,
PCDHGA12, DRC11, SLC7A7, MTTP, TOMM20L, RP11-449L13.2, CYP27C1, SETD6, SDHAP1, RHOXF2B, DYNC2I1, EPS15, TAS2R40, SLC36A1, CTD-2022H16.3, RP11-375N15.1, RP11-112J1.1, NAAA, CELA2A, LEKR1, ZNF831, MTND1P10, CATSPERH, ANKRD62P1, KRT18P14,
RP3-406A7.5, RP11-315D16.2, RP11-578F21.4, CTD-2138O14.1, PXDNL, ARL5C, ARMC7, PITPNA, CH17-431G21.1, SPDYE21, SDCBP2, FNBP4, CD40, ABCD2, SPPL2B, RHBG, PRAMEF36P, TACO1, CDSN, RP11-561O4.1, H1-12P, GPR37L1, CRX, RAC1P2, ITPKB,
CTD-2206N4.4, RP11-248C1.3, ADGB, LRRC37A, CLIP2, NOXRED1, RPL5P10, RP11-428P16.2, XPNPEP2, RP5-1047A19.6, SNX30, MAK16, SVBP, RP11-33B1.1, MAP3K12, MMEL1, ZNF280B, CTD-2542C24.2, AP003068.18, VPS52, ADAM28, RP11-153M3.1, TTLL9, NRP1, SPATA31G1

Transcription factor: BHLHE22 (basic helix-loop-helix family member e22)
